multiple synostoses syndrome 3
Rattus norvegicus, Alliance of Genome Resources disease annotations

A multiple synostoses syndrome that is characterized by multiple joint fusions, usually commencing in the hands, conductive deafness, and characteristic facial features, including a broad, tubular-shaped nose and a thin upper vermilion and that has material basis in heterozygous mutation in the FGF9 gene on chromosome 13q12.

Identifier: DOID:0081319
Synonyms: FGF9-RELATED CONDITION; SYNS3
Parent terms: is a multiple synostoses syndrome
Evidence codes: IEA electronic annotation

Associated genes (1):
- Fgf9 (fibroblast growth factor 9): implicated via orthology, IEA based on FGF9 (Hsa)
